folate:monoatomic anion antiporter activity (GO:0008518)
Homo sapiens, miEAA, GO Annotations indirect mature

microRNAs (9):
hsa-miR-125b-5p, hsa-miR-16-5p, hsa-miR-3613-3p, hsa-miR-4422, hsa-miR-4668-5p, hsa-miR-484, hsa-miR-548e-5p, hsa-miR-607, hsa-miR-93-5p
